Negative Regulation Of FLT3 R-HSA-9706369
Homo sapiens, Enrichr library Reactome 2022

Set type: genes taking part in a curated pathway
Resource: https://reactome.org/download-data

Genes (15):
- ABL2 (ABL proto-oncogene 2, non-receptor tyrosine kinase)
- CBL (Cbl proto-oncogene)
- CSK (C-terminal Src kinase)
- FLT3 (fms related receptor tyrosine kinase 3)
- FLT3LG (fms related receptor tyrosine kinase 3 ligand)
- PTPRJ (protein tyrosine phosphatase receptor type J)
- RPS27A (ribosomal protein S27a)
- SEPSECS (Sep (O-phosphoserine) tRNA:Sec (selenocysteine) tRNA synthase)
- SH2B3 (SH2B adaptor protein 3)
- SLA2 (Src like adaptor 2)
- SOCS2 (suppressor of cytokine signaling 2)
- SOCS6 (suppressor of cytokine signaling 6)
- UBA52 (ubiquitin A-52 residue ribosomal protein fusion product 1)
- UBB (ubiquitin B)
- UBC (ubiquitin C)
